Organism: Homo sapiens
Source: DisGeNET, all sources
Class: Disease or Syndrome

Score below 0.1, mostly text-mined (6):
- LSAMP (limbic system associated membrane protein)
- PIK3CA (phosphatidylinositol-4,5-bisphosphate 3-kinase catalytic subunit alpha)
- PIK3CB (phosphatidylinositol-4,5-bisphosphate 3-kinase catalytic subunit beta)
- PIK3CD (phosphatidylinositol-4,5-bisphosphate 3-kinase catalytic subunit delta)
- PIK3CG (phosphatidylinositol-4,5-bisphosphate 3-kinase catalytic subunit gamma)
- LAMP3 (lysosome associated membrane protein 3)

Disease: Egg drop syndrome
UMLS: C0276168
